Organism: Homo sapiens
Source: Probes & Drugs

Targets (6):
- ALDH1A1 (aldehyde dehydrogenase 1 family member A1): biochemical pActivity 4.45
- AMPC: biochemical pActivity 4.6
- HIF1A (hypoxia inducible factor 1 subunit alpha): biochemical pActivity 5.5
- HPGD (15-hydroxyprostaglandin dehydrogenase): biochemical pActivity 4.85
- LMNA (lamin A/C): biochemical pActivity 5.2
- RORC (RAR related orphan receptor C): biochemical pActivity 4.65

Compound: PD226301
